abnormal bulbourethral gland development
Mus musculus, Mouse Genome Informatics, Mammalian Phenotype annotations of single-gene genotypes

aberrant formation or incomplete differentiation of either of the small paired racemose (compound tubulo-alveolar) glands below the apex of the prostate in males, located posterolateral to the membranous portion of the urethra at the base of the penis, between the two layers of the fascia of the urogenital diaphragm, in the deep perineal pouch, and enclosed by transverse fibers of the sphincter urethrae membranaceae muscle; in mouse, bulbourethral glands are first identifiable at E17.5 and epithelial branching normally starts at postnatal day P1; during development, bulbourethral glands arise as epithelial outgrowths of the endodermal urogenital sinus invading the condensed mesenchyme flanking the primitive urethra; during subsequent development the epithelium branches extensively, filling the mesenchymal capsule and giving rise to the highly arborized ductal system of the mature organ

Identifier: MP:0013736
Synonyms: abnormal bulbo-urethral gland development; abnormal Cowper's gland development; abnormal glandula bulbourethralis development; abnormal Mery gland development
Parent terms: is a abnormal bulbourethral gland morphology

Genes whose perturbation gives this phenotype (1):
- Nkx3-1 (NK3 homeobox 1): Nkx3-1<tm1Hha>/Nkx3-1<tm1Hha> PMID:10906459; Nkx3-1<tm1Mms>/Nkx3-1<tm1Mms> PMID:10215624
